Compounds and their targets, Probes & Drugs
Organism: Homo sapiens
Each line gives the genes, then the name.

HTR1A (biochemical pActivity 7.22); HTR2A (biochemical pActivity 6.04) -> PD089327
HTR1A (biochemical pActivity 7.22); SLC6A4 (cellular pActivity 6.54); SLC6A2 (cellular pActivity 6.48) -> PD181042
HTR1A (biochemical pActivity 7.24); DRD3 (biochemical pActivity 7.44; cellular pActivity 7.66); DRD2 (biochemical pActivity 8.6; cellular pActivity 7.78) -> U91356
HTR1A (biochemical pActivity 7.28) -> AP521
HTR1A (biochemical pActivity 7.3) -> LESOPITRON
HTR1A (biochemical pActivity 7.3); HTR2A (biochemical pActivity 6.74) -> PD090557
HTR1A (biochemical pActivity 7.31) -> ISAMOLTAN
HTR1A (biochemical pActivity 7.31); HTR2A (biochemical pActivity 6.62); HTR2C (biochemical pActivity 8.0) -> PD019227
HTR1A (biochemical pActivity 7.32); HTR2A (biochemical pActivity 5.97) -> PD217608
HTR1A (biochemical pActivity 7.37; cellular pActivity 6.54) -> PD091339
HTR1A (biochemical pActivity 7.39) -> PD092834
HTR1A (biochemical pActivity 7.4) -> PD091337
HTR1A (biochemical pActivity 7.4); HTR2C (biochemical pActivity 6.89) -> PD242128
HTR1A (biochemical pActivity 7.42) -> PD091341
HTR1A (biochemical pActivity 7.45); HTR2A (biochemical pActivity 5.44) -> PD090367
HTR1A (biochemical pActivity 7.46; cellular pActivity 6.67) -> PD091347
HTR1A (biochemical pActivity 7.47); HTR2A (biochemical pActivity 6.54) -> PD090569
HTR1A (biochemical pActivity 7.48) -> PD091611
HTR1A (biochemical pActivity 7.49) -> PD241254
HTR1A (biochemical pActivity 7.5) -> PD090639
HTR1A (biochemical pActivity 7.5) -> PD092836
HTR1A (biochemical pActivity 7.51) -> PD091567
HTR1A (biochemical pActivity 7.52); DRD3 (biochemical pActivity 8.4); HTR2A (biochemical pActivity 6.41) -> PD218404
HTR1A (biochemical pActivity 7.52); HTR2A (biochemical pActivity 6.3) -> PD242808
HTR1A (biochemical pActivity 7.54; cellular pActivity 7.3) -> PD092828
HTR1A (biochemical pActivity 7.56); SLC6A4 (biochemical pActivity 6.19) -> PD091034
HTR1A (biochemical pActivity 7.58) -> PD091349
HTR1A (biochemical pActivity 7.59); HTR7 (cellular pActivity 6.61) -> PD242194
HTR1A (biochemical pActivity 7.62); HTR2A (biochemical pActivity 6.06) -> PD090017
HTR1A (biochemical pActivity 7.63; cellular pActivity 6.77) -> PD090633
HTR1A (biochemical pActivity 7.66); HTR2A (biochemical pActivity 6.11) -> PD090579
HTR1A (biochemical pActivity 7.67; cellular pActivity 6.83) -> PD090643
HTR1A (biochemical pActivity 7.75); HTR1D (biochemical pActivity 9.05; cellular pActivity 9.05); HTR1B (biochemical pActivity 9.19; cellular pActivity 9.22) -> PD090168
HTR1A (biochemical pActivity 7.78) -> PD091583
HTR1A (biochemical pActivity 7.82); HTR1B (biochemical pActivity 7.4); HTR1D (biochemical pActivity 7.8) -> PD178551
HTR1A (biochemical pActivity 7.83) -> PD091595
HTR1A (biochemical pActivity 7.85) -> PD091042
HTR1A (biochemical pActivity 7.85) -> PD091587
HTR1A (biochemical pActivity 7.86); HTR2A (biochemical pActivity 9.6) -> PD242129
HTR1A (biochemical pActivity 7.87; cellular pActivity 6.82) -> PD090635
